Organism: Homo sapiens
Source: GenCC gene-disease validity submissions

Genes (1):
- COQ7 (coenzyme Q7, hydroxylase): supportive (autosomal recessive, Orphanet) PMID:37077559

Disease: neuronopathy, distal hereditary motor, autosomal recessive 9
Identifier: MONDO:0957874
